Allenopithecus nigroviridis: curated Gene Ontology annotations
Source: UniProt-GOA
Evidence codes: ISS sequence or structural similarity

plasma membrane (cellular component, GO:0005886)
- MC1R (Melanocyte-stimulating hormone receptor): located in, ISS
